Idiopathic normal pressure hydrocephalus (INPH)
Homo sapiens, DisGeNET, all sources

UMLS: C1955760
Class: Disease or Syndrome

Score 0.1 to 0.3 (2):
CSF2, LAMC2

Score below 0.1, mostly text-mined (23):
APOE, AQP4, C9orf72, ADAM10, APP, DMD, ENPEP, MAPT, NEFL, NOS1, NOS2, CCL2, ALYREF, CIT, SMUG1, TPSG1, NME8, SFMBT1, ASRGL1, LRG1, AD10, AD12, MIR4274
